axonemal B tubule inner sheath
Rattus norvegicus, Gene Ontology annotations

A structural network of microtubule inner proteins (MIPs) located inside the lumen of the B tubule of the axonemal microtubule doublet that helps stabilize the B tubule.

Identifier: GO:0160112
Parent terms: is a cellular anatomical structure; part of A axonemal microtubule; part of axonemal microtubule doublet inner sheath
Aspect: cellular component
Evidence codes: IEA electronic annotation; ISO sequence orthology; ISS sequence or structural similarity

Genes annotated directly (4):
- Tektl1 (tektin like 1): is active in, ISS; IEA; ISO
- Cfap276 (cilia and flagella associated protein 276): is active in, IEA; ISO
- Pacrg (parkin coregulated): is active in, IEA; ISO
- Spmip10 (sperm microtubule inner protein 10): is active in, IEA; ISO

Genes annotated directly: is active in, ISO (9):
- Enkur (enkurin, TRPC channel interacting protein)
- Cfap77 (cilia and flagella associated protein 77)
- Cfap90 (cilia and flagella associated protein 90)
- Cfap52 (cilia and flagella associated protein 52)
- Cfap20 (cilia and flagella associated protein 20)
- Cfap126 (cilia and flagella associated protein 126)
- Cfap144 (cilia and flagella associated protein 144)
- Cfap210 (cilia and flagella associated protein 210)
- Cfap45 (cilia and flagella associated protein 45)
